17673513-Table1
Homo sapiens, Harmonizome dataset GeneSigDB Published Gene Signatures

Study: PMID:17673513
Link: http://genesigdb.org/genesigdb/signaturedetail.jsp?signatureId=17673513-Table1
Set type: PubMedID
Association: gene-PubMedID associations by PubMedID of publication reporting gene signature
Measurement: association by data aggregation

Genes (45):
AGT, ANGPTL7, ASB9, CD44, CHDH, CIRBP, CLIP4, CYP17A1, DNM3, DPT, EPHX1, ESR1, ESRP1, FAM91A1, FBXO34, FBXO6, FEM1C, GCA, GFRA1, GLIS3, GNA13, GSKIP, ID4, INSL3, IVNS1ABP,
KCNK3, KLHDC8A, LAMP5, LEFTY2, MARVELD2, MGAM, MMP9, MYO5A, NAAA, NKX3-1, POSTN, PRKAR2B, REN, RPRD2, SEMA3D, SHMT1, SLC35F2, STAR, SUSD3, UBE2D3
